Organism: Homo sapiens
Source: Harmonizome dataset DISEASES Text-mining Gene-Disease Association Evidence Scores
Set type: disease
Association: gene-disease associations from automated text-mining of biomedical literature
Measurement: association by text-mining

Genes (1646):
CD79A CD4 APOH TG PRTN3 MEFV TSHR COL17A1 CTLA4 TPO TNFSF13B AIRE FOXP3 HLA-DRB1 HLA-C TRIM21 MUSK PTH TRIAP1 TNF F2 F3 PTPN22 IRF5 ALB
MPO TGM2 ALPP CYCS ALPL ALPG CRP TGFB1 CD40 MBP CD40LG RO60 IL2 SNRNP70 TLR9 ICAM1 HLA-DQA1 C4A HLA-A TLR7 DSG3 IFNA1 TNFRSF1B STAT4 SEPSECS
IL6 CD19 FCGR2B HLA-B IL2RA IL1B FASLG PRSS3 IL10 FCGR2A H2AC20 H2AC18 H2AC19 COL7A1 PROS1 INS GAD2 DSG1 F5 C3 IL4 CD86 CD80 LYZ SLC5A8
CR1 TRH CD5 HSPG2 SP100 IL17A CXCL10 FN1 CCL2 CENPB IL31RA SERPINC1 MOG VCAM1 ANXA5 PDCD1 TRAC CD276 CD69 HLA-DRB4 POMC HLA-DQB3 PTPN12 HLA-DPB1 F8
CXCR3 SELE BANK1 PTPRD TBX21 TNFAIP3 TYR VWF HLA-DQA2 TREX1 BLK IL1RN CDR1 GATA3 TLR4 CASR HLA-DQB1 IL1A TNFRSF1A HSPD1 TOP1 GOT1 FCRL3 CHRNA1 GOT2
TTN PTPN11 C5AR1 ACE ACHE MICA ITGAM CD1D THBD NCAM1 TNFSF4 IL21 NELFCD VDR CALCA DST PTPN3 IL18 CYP2D6 THY1 CD44 FCGR3B BCHE B2M CD68
C1S NUDT10 PRF1 LTF CCN2 GZMB DSP CXCL9 CXCR5 MYO9B PLG SLK CSF2 THPO TLR3 SNRPD1 ADAMTS13 CALR CD22 C1R PRL TNIP1 CD27 WDR11 STAT1
GGT1 HMGB1 CYP2D7 HLA-DRB5 IFNG FBLL1 NT5C ENAM OGDH SAG CXCL13 HLA-E LCT B3GAT1 FAM167A CD34 AQP4 CFP CTSG MX1 LTA PPL C1QA EDN1 NLRP1
HP IL7R SAA1 COL1A2 RBP3 FTH1 DNASE1 CCR5 HPR CD70 FTL LYN CAT PTPRC BGLAP ITGA4 PCNA CBLIF KLRK1 IFNB1 MYD88 SNRPA CARD17P TLR2 SOD2
ITGAL MRAP MIF TSPO NLRP3 TNFRSF18 TNFRSF13C IGLV7-43 IGHV4-39 DLAT PMEL MPL STAT3 RAPSN SSB CCR6 CD226 FCGR3A PIGA TBCE SELP CD38 ASGR2 LPP SELL
LCK MMP1 SYK BCR IFIH1 SH2D1A IL15 CD55 ASGR1 IRF7 HSPA4 MMP9 FCGR1A SH2B3 COX5A GCM2 PHRF1 PXK CD247 CXCL12 DCT TPMT CXCL8 IGHV3-9 TNFRSF21
FBN1 ELANE DNMT1 FCGRT ATP4A LRP4 PPBP IL18RAP MTHFR IGHV3-30 ATP12A CD83 PADI4 CP CSN1S1 MMP3 CD52 ITGA2B PDHX PLAT CCL21 TFRC HNRNPDL MBL2 ENO1
CABIN1 CDR2 TYRP1 MVK TRAF1 CASP3 HNRNPC AICDA IGF1 CHRNA4 IL22 CCL13 GGT2P CCL3 CXCL11 TYK2 BMAL2 HLA-DMA KLRD1 SAA2 CLEC4C TLR8 CCR7 GPX1 PSTPIP1
ITGAE TIMP1 APCS PLP1 GIT2 ETS1 GPX4 SERPINA7 IL18BP ANXA2 FTCD UBE2L3 RORC KLRB1 TNFSF10 RET LEP GSTA2 GSTA1 GAST FLG GPX5 GSTA3 RYR1 SPP1
GSTA4 AIM2 SST CD58 ABCB4 OMG TF HBA2 CENPC IDO1 ACTA1 CENPS RNASEH2A COL4A3 SERPINF2 IL23A EDNRA CLEC16A F12 HARS1 CCR2 C1QB KLRC2 MIR146A IFI16
REL IRAK1 PREP SMAD3 CD59 NPS SERPINA1 ITGB3 CCL5 DNAH8 NR3C1 H2BC7 H2BC4 ITGA2 IFNA2 PF4 CD1C LCN2 SAMHD1 TCHH BPI C1QC EVPL H2BC5 H2BC9
IL23R LGALS3 DOK7 NDUFA5 INSR REXO1L1P TP53 NFKB1 TAGAP TBX1 ENPEP RC3H1 ADAD1 NR1H4 IL13 SLC5A5 WDFY4 KLRC1 CD72 RAG1 H2BC26 MMP2 H2BC18 STX17 AKT1
SLC15A4 H2BC1 SULT2A1 HNRNPA2B1 TIA1 CASQ1 BTNL2 IFNAR2 COL1A1 OAT NMT1 TMPO TGFB2 BLTP1 SERPING1 SUMO4 ADA SRRM1 TNFRSF12A HLA-G NOD2 CASP8 CD180 CR2 TSKU
CA2 TNPO3 TNFSF12 HSP90AA1 ITGA6 LAD1 ACTB CD7 CX3CL1 H2AC17 IRF1 DNTT APOA1 RAG2 FLNB H2AC11 NOS3 CAMP GZMA LBR FGF2 KCNA4 SLC4A2 BBOX1 CD48
SERPINE1 STAT6 ACTG1 TNFRSF11B H2AC14 H2AC7 H2AZ2 H2AB2 MACROH2A2 H2AB1 IKZF4 H2AJ H2AC12 SIK1 MYG1 LSM14A MACROH2A1 BLTP3A BAX CFB CD163 UBTF ESR1 MGAM MAG
MBTPS1 DNMT3B JUN CFH PPARG IL12RB1 CIITA H2AC8 H2AC4 CCR1 POLR3D MUC1 CD46 PROCR IL16 CCL19 SRC DECR1 IRF4 UNC93B1 POLR1D PTGS2 GLB1 LY6E MERTK
CLTA NGF CYP21A2 SLAMF1 FBXO11 CERT1 CCL20 NFKBIA RHCE PTPN2 DPP4 RHD MITF JAK2 IL12RB2 SDC2 BTLA TNFRSF13B TTR BABAM1 MICB CCR3 LGALS9 NLE1 REN
PPIG AFP F7 TGM1 VEGFA DYNLT1 SPG7 PIK3C2A ERVW-1 TJP1 KIR2DL2 SMAD2 GHRL LAT IL6R FOXG1 HBA1 LTBR ARHGEF1 CCL18 PIGG GAS6 IFIT1 IRF3 TRAF6
PSMG3 RNF112 MFGE8 MLANA SELPLG PARP1 PYHIN1 IL7 BTK SLAMF6 PLA2G1B NOS2 SLC11A1 TAC1 CASQ2 AIF1 SLC22A4 LAP3 KIR3DL2 IGHV4-34 AXL IL12B IL3 PON1 TNC
MTOR LRP2 COIL FBXL20 MALT1 BACH2 CLU H3-3B H3-3A SLC50A1 FOXP2 SIGIRR CYP1A2 CTSS LAMB2 CYP27B1 VAV1 CTSC H3-7 BCL2L11 CRH BCL2 VIP OAS1 CYP2C9
NOTCH1 UBASH3A COLQ CDSN RPP38 TLR5 PCBD1 RGS1 P2RX7 FYN CST7 ZP3 MLN AQP5 LGALS8 NLRP5 KRT19 G6PC2 CALM1 IFNAR1 IVL AHR GOLGA4 PSIP1 LY9
TSBP1 CCL17 NBPF10 IL5 LGALS1 TXN CALM3 CALM2 CD8A SELENOS SDF4 CD244 SMUG1 RELB APOB TYRO3 FOS SOCS1 IFNA17 CCL22 WAPL IGHV5-51 SHBG CAMK4 RPP30
HMGA2 BCL2L1 SFTPD C5 NAT2 GPR174 LAMP1 TFPI CD36 GNS IFNA21 PICALM CREM SIAE CCK IL33 IKZF1 PLAU OAS2 ICOSLG MECP2 CX3CR1 MMP12 MB OLIG3
MCHR1 GNRH1 SIGLEC1 BPIFA2 C3AR1 SOCS3 SCARB2 RIGI CCL4 LAG3 F9 TGFBR2 PRDX5 DCP1A UMOD CFI F2RL1 TNFSF9 TNFSF13 MACF1 CD200 MNDA INPP5D NID1 PRSS16
LRP8 NAMPT EDA PLA2R1 PIGN IFNGR1 C4B RPP25 S100A8 KNG1 ABCB1 NUCLEOLIN LY96 TNFRSF6B CD79B C2 LHCGR CYP2B6 GCG SERPINA6 PLSCR1 AOC3 TARS2 SNRPC ACP3
ICOS KIR2DL3 TPM1 FCGR2C CELA1 SCGB3A2 ICAM3 EXO1 SOX13 CXCL16 DDX19B GRIN2A WHR1 TGM6 PRRC2A KLK1 SLC26A4 RXRB CD74 OASL DDC GET1 CD93 CD24 INSM2
RAET1G CNTN5 LSS APOE OCLN LCP2 CLTC DNASE1L3 PTPN6 DHODH PDCD1LG2 HLA-DRB3 MCAM SCARB1 EEA1 CORO1A GSTM1 RNASE3 FLT1 CXCL1 SMOC2 IGFBP3 SLC3A2 IGF1R HMGB2
NAAA COMP NFAT5 ANPEP ABO TNFRSF17 TIGIT CENPV CD47 SERPINB6 HSPA8 NCF1 PEPD PTMS HMOX1 RPL7 PGF DSC1 FADD TLR1 IFI44 GSTT1 CMKLR1 KIR2DL1 MEN1
PLD4 RETN NCR1 FCN3 PTPRN MASP2 CHRNE TRAF3IP2 ICA1 PIGR JAK1 ITGB2 CXCR2 GOLIM4 IRAK4 KRT7 GNAS GPI ESR2 BCKDHB CD8B MBD4 SEBOX HDAC7 GAD1
DNMT3A CD177 CSF1 GSTT4 CCL1 TPH1 PTEN LPA GUSB DYNC1I2 CREB1 AVP XKR6 PRKDC NPY XBP1 ITGAX LALBA TGM4 PPARA TADA1 BATF CELA3B TMEM11 SIRPA
H4C3 H4C2 H4C1 H4C6 H4C5 H4C4 H4C12 H4C11 H4C9 H4C8 CDKN1A H4C15 TNFSF15 H4C14 HAMP H4C13 H4C16 CARD9 CAV1 RARRES2 HNRNPL MPV17 TIMP2 F13A1 ITGB4
F2R TBP MAP4K3 CTSB IL4R DGCR2 SP140 JUP HRAS RASGRP1 WDFY2 TLR6 EGR2 IL17RE B3GAT2 TYROBP AMH CD63 DDX6 ZBTB37 ZNF76 LAIR1 ERV3-1 ISG15 PDZK1IP1
C1QTNF6 CFD IRF8 ALPI CYP2C19 IL32 S100A9 A2ML1 TRIM37 BCL6 LMOD2 FOSL2 NUMA1 SOX3 EGLN2 GAPDH NAA25 KRT3 STIM1 PTBP1 STING1 ADRA1D TRIM5 SLC30A10 HACL2
XYLT1 HNRNPA1 ITFG2 ACSL1 ZNF423 TXNDC9 AGER PTGIR ABCB11 DGAT2L6 HSP90AB1 TGM3 AKAP12 ANXA11 MS4A2 PARD3 JAK3 TARS1 HCRT CBL TNFRSF14 THBS1 PDGFB MMEL1 TMEM39A
MRC1 IL2RB XRCC6 ERAP1 NCF2 GSDMB LRRC18 IL10RB KIR3DL1 MYH9 SI HEBP2 HECA RNASET2 CMA1 KITLG DAXX ZNF205 S1PR1 RTL6 LAPTM5 FCER2 PPT1 RSBN1 SERPINB1
ADAR IL1R1 TSLP PNKD MYDGF SLC4A1 CTSL MMP14 FCER1A HMGCR THRB KRT8 SPIB TSPY3 TSPY10 PSORS1C1 CD28 CHI3L1 SLC6A7 NPHS1 KEL FCN2 IRAK3 CST3 PHGDH
KLKB1 RUNX1 FCN1 IFNK BIRC3 MAPK8 MC5R LPO GSR TGFBR1 ZPBP2 ULBP3 TGFB3 F10 GC SERINC5 DDR1 LDLR ESAM CENPF COG2 SERPIND1 EEF1AKMT3 TRADD EIF4E1B
AHSA2P NDUFS7 TRBV9 TMPRSS15 MKI67 ID3 PIK3CG IL10RA GYPE KLRC3 POU2F3 EGR3 TBXAS1 NRP1 DPYSL5 CCL8 TREM1 AFF3 HRH2 ILF3 IGHA1 FCER1G HMOX2 PYCARD VTCN1
ADAM22 TFG ZMIZ1 AARS1 KCNRG HLA-F HCG4P11 GIMAP5 USP18 DIO2 PIDD1 ICAM2 AHSG GPBAR1 LAIR2 CD84 CDH1 ZNF2 FLRT2 IGKV1D-42 MAPK14 PPP2CA PIGM PRSS21 SP1
CD2 FKBP2 CXCR1 ISG20 PNN MEPCE EGR1 NEUROD1 G6PD OR10K1 LPL PTHLH FCHSD2 ALLC S100B MATN1 CA3 RNASE1 AMPH FGF1 APPL1 MET STK17B BST2 MSN
FOXD3 CLDN2 HSPA1B TRIM68 ENO2 CEP43 DEK TRIM39-RPP21 CCL3L1 CCR8 DCXR TRIM22 DCN ASPH FLNA STXBP6 OR4F29 FKBP1A CSK PDE4C NT5E ITGB1 CCL7 IFI44L CNR1
PER1 IGHD3-10 LRRC20 TMEM131L TMEM187 OR2H2 THEMIS OR1L6 LBH TMEM9B OR8D4 VSIG2 DXO DNASE2 FYB1 COL18A1 MIR21 PNP IL17F HSPA1L RIPK1 CAST TNFSF11 PHYH DPT
CXCR6 NECTIN2 TRIM45 POU2AF1 FAM111A CDK5RAP1 AGO2 GNLY OR10T2 NOD1 IMPDH1 CD209 TRIM27 ENO3 KLHL12 CIC RNF39 PPP1R11 CDKN2A IL18R1 ARG1 PHB2 HSPB7 MAEA CD200R1
BSG CSF3 CPB2 MPIG6B NOVA1 MADCAM1 HDAC9 ACAN APAF1 NDUFS4 TLR10 IKZF3 CYP2A6 DENND2C IGHV3-43 NLRC3 GRIN2B HAS2 ANKS1A CORT TDO2 LMNA DDX59 LAMA3 SORBS1
NCF1C SDC4 LILRB1 LYSMD1 IARS1 LAMC2 YY1 CYP3A4 HSPA1A GSK3B HOXC4 SRPRA ATG5 ITGA5 ADRB2 TBC1D10C STRN3 CXCR4 GSTP1 THEM4 PKP3 B3GNT1 EGFR KRT14 MAVS
DLD MC1R SEM1 KLF10 EZR SYNPO SSUH2 GPR162 ATP11C HFE TMIGD2 HEXIM2 LSM14B RC3H2 CGREF1 IFRD2 SLC60A1 LHPP TRIM39 CLEC3A ADM TCN2 CACNA1S LILRP1 IL13RA1
A1BG AR CMTM4 PER2 CYP1A1 CLEC2B H3-4 LMNB1 MIR31 KTN1 FOXJ1 GNG8 TXK HSP90B1 KLRC4 PFKL FLT3 SPARC LAMP2 NTS TES XYLT2 IER2 RASGRP3 WAS
SLC17A5 BCL10 LCA10 TPSB2 VWDE GPR156 MON1B GADD45B ATM KRT15 CLDN1 RPS13 HERC3 AP2S1 CISH GP1BA WIPF2 PROM1 KIF5A FGF23 ORAI1 HRK TREH TRAF2 PGA3
PGA4 IFNLR1 MYOM3 RNASEH2B GIT1 DCLK3 LST1 LAMB3 VPREB1 CLEC10A SERPINB8 NR1I3 TBK1 ATP4B MGP RELA PRKCQ MMP7 CXCL6 COL13A1 CD5L IGLV8-61 ZNF200 CLEC17A CENPE
TNFSF14 PKM SERPINA10 SMAD7 JSRP1 FCRL4 TNXB TNXA SARDH DEFA3 RAN CDH5 MIR192 CTSV IFNL1 SPART RER1 NPHS2 STAT2 CHRNA9 VCP IKBKG VCL OR10K2 TRIM49
DENND1B NFE2L2 DEFB1 ANGPT2 DLL1 IRAK1BP1 PTCH1 PROK2 HAVCR1 RIPK2 CD3G SIGLEC7 ZBTB2 CENPQ CENPT KLHL7 SSRP1 RPS20 DENND2B FRMD4B IAPP TSGA10 CDHR5 PSMG4 SCGB3A1
CENPH HPSE2 INPP5J RHOD PYY MUC15 LAMB4 ELOVL2 TDRD6 NFASC IFI27 TICAM1 CENPA EPSTI1 TSPAN4 BTBD7 IFRD1 ZNRD2 PSD3 MAD2L2 DDX42 LNP1 CASK GP1BB ZFAT
PLAC8 SZRD1 AMPD1 POMP SKOR1 INCENP INTS8 VCAN COL3A1 IL11 RPP40 SAMD3 UST MSRB1 HSPA14 IGHV3-11 CD163L1 GCH1 PLOD2 UACA KIAA0319L SEPTIN2 TPPP2 GDF15 WNT2
MUC16 CTPS1 TLE5 SMARCAL1 KRT13 PDE5A ARPC2 GP9 CHAD IGHV4-59 SPPL2A SCO1 PTGDS RHOB RTRAF H3-5 GALNT6 GRB2 GOSR2 IGLV9-49 DERL3 TBCA RAET1E PIP4K2C CDK5R1
WNT10B SPAG9 SPTB CALU PKLR TRAF5 HAPLN3 H2BC6 H2BC8 H2BC10 CHRNB1 PML LHFPL6 ANKRD55 CT45A1 DOK5 HGS SLC10A1 CD96 OSM SLC16A2 TPSAB1 CD109 ERAS CLDN5
SYNE3 MIRLET7A3 JAZF1 CD101 SUMF2 CHST11 NUP50P1 EPB41 NUP50 KMT5B SNRNP27 DHX15 NCKIPSD GLS2 CALCOCO2 DEAF1 RBM38 IGH GALE UTS2 CLNS1A MXD3 CCL26 EPHA2 USP8
SPAG7 EDN2 UBR3 HOXC8 CYTH2 MYH13 GYPC TSHB COL4A1 LAMC1 IL13RA2 OR6F1 TOP3A SMARCD3 NR1I2 GGT7 MYL9 GIP TIAL1 MAGI2 ZNF347 CCR9 WAC FKBP1B ANGPTL3
SOX5 BHLHE23 MMP10 SBF2 MYBL2 NTF3 PEX3 ECHDC2 TBX3 ASPRV1 GATA2 CYP7A1 PITPNB IGHV1-2 EDN3 XRCC4 HNRNPA3 MTSS1 KLC3 CCNC CST1 FBF1 ARID5B ABCC3 CFAP410
RPL10 PUS10 MED10 ENPP2 ADAP2 GPC3 DSC3 CARD10 SERPINH1 LOX HES5 MBD1 GNL1 ABCC4 GALNT1 SLC35A2 SLCO1B1 IFIT3 ARPC5L SPINK4 ACSS2 RABL2A RABL2B IGKV3-20 KCNE3
DACT2 BASP1 KRT83 GP6 INE1 KAT8 BCAM SLCO2B1 ESD SUOX GRB10 DLST GMFB KLK12 CSAG1 GPHRB GPHRA CHRND EFL1 DCP2 PPP1R12A ARPC5 HOXB4 HDC CFTR
KPNA1 MPZ NHLRC1 ATP1B4 SRSF5 RAB12 TH PISD POU1F1 MIR186 PDCL3 RPL14 TRPC3 KRT17 PDGFRB MYF6 CYS1 IL21R IGFBP5 OPTN DACT1

Set: hypersensitivity reaction type ii disease
An immune system disease that is an overactive immune response of the body against substances and tissues normally present in the body resulting from an abnormal functioning of the immune system that results in the production of antibodies or T cell directed against the host tissues. (Human Disease Ontology, DOID_417)
